# RNA-DNA hybrid ribonuclease activity

Organism: Aspergillus nidulans FGSC A4
Source: Gene Ontology annotations
Aspect: molecular function
Evidence codes: IBA biological aspect of ancestor; IEA electronic annotation

Catalysis of the endonucleolytic cleavage of RNA in RNA-DNA hybrids to 5'-phosphomonoesters.

Genes annotated directly (1):
- ANIA_07094 (ribonuclease H family protein): enables, IBA

Genes annotated directly: enables, IEA (19):
- ANIA_00368 (uncharacterized protein)
- ANIA_02616 (uncharacterized protein)
- ANIA_02635 (uncharacterized protein)
- ANIA_02661 (uncharacterized protein)
- ANIA_02670 (uncharacterized protein)
- ANIA_02711 (uncharacterized protein)
- ANIA_02713 (uncharacterized protein)
- ANIA_02724 (uncharacterized protein)
- ANIA_03471 (uncharacterized protein)
- ANIA_04289 (uncharacterized protein)
- ANIA_05227 (GAG-pre-integrase domain-containing protein)
- ANIA_05253 (uncharacterized protein)
- ANIA_05471 (uncharacterized protein)
- ANIA_06966 (uncharacterized protein)
- ANIA_08648 (uncharacterized protein)
- ANIA_10256 (uncharacterized protein)
- ANIA_10632 (uncharacterized protein)
- ANIA_10649 (uncharacterized protein)
- ANIA_10846 (uncharacterized protein)

Genes annotated directly: enables, IBA; IEA (5):
ANIA_03980, ANIA_05114, ANIA_05188, ANIA_07977, ANIA_10625

Identifier: GO:0004523
Synonyms: calf thymus ribonuclease H activity; ribonuclease H activity; RNase H activity
Parent terms: is a RNA endonuclease activity producing 5'-phosphomonoesters, hydrolytic mechanism
